Organism: Mus musculus
Source: Alliance of Genome Resources disease annotations
Evidence codes: IEA electronic annotation; TAS traceable author statement

Associated genes (3):
- Tbx5 (T-box 5): implicated, TAS (Tbx5<tm1.1Jse>) PMID:11572777; TAS (Tbx5<tm1Jse>) PMID:16870172; TAS (Tbx5<tm1.1Jse>) PMID:15289437; 1 more | implicated via orthology, IEA based on TBX5 (Hsa), tbx5a (Dre)
- Sall4 (spalt like transcription factor 4): implicated via orthology, IEA based on SALL4 (Hsa)
- vsd: implicated, TAS (vsd) PMID:15548583

Disease: Holt-Oram syndrome
A syndrome characterized by congenital anomalies located in heart and located in upper limb.
Identifier: DOID:0060468
Synonyms: atriodigital dysplasia; Atrio-Digital Syndrome; Cardiac-Limb Syndrome; Cervico-Oculo-Acoustic Syndrome; CervicoOculoAcoustic Syndrome; Heart-hand syndrome
Parent terms: is a autosomal dominant disease; is a congenital heart disease; is a atrial heart septal defect; is a syndrome; is a Congenital Upper Extremity Deformities; is a Multiple Abnormalities; is a Lower Extremity Deformities, Congenital
